meiotic spindle midzone (GO:1990385)
Homo sapiens, miEAA, GO Annotations indirect mature

microRNAs (58):
hsa-let-7a-2-3p hsa-let-7g-3p hsa-miR-135a-3p hsa-miR-142-3p hsa-miR-181a-5p hsa-miR-181b-5p hsa-miR-181c-5p hsa-miR-181d-5p hsa-miR-182-5p hsa-miR-183-3p hsa-miR-185-5p hsa-miR-216a-5p hsa-miR-219a-2-3p hsa-miR-219b-3p hsa-miR-24-1-5p hsa-miR-24-2-5p hsa-miR-25-3p hsa-miR-299-3p hsa-miR-3123 hsa-miR-3148 hsa-miR-32-5p hsa-miR-3622b-5p hsa-miR-363-3p hsa-miR-367-3p hsa-miR-3919
hsa-miR-423-3p hsa-miR-4282 hsa-miR-4306 hsa-miR-4428 hsa-miR-4452 hsa-miR-4467 hsa-miR-4470 hsa-miR-4491 hsa-miR-4536-5p hsa-miR-4644 hsa-miR-4657 hsa-miR-4668-5p hsa-miR-4756-3p hsa-miR-5003-5p hsa-miR-520d-5p hsa-miR-524-5p hsa-miR-548aj-5p hsa-miR-548f-5p hsa-miR-548g-5p hsa-miR-548u hsa-miR-548x-5p hsa-miR-554 hsa-miR-5584-5p hsa-miR-5681b hsa-miR-5683
hsa-miR-6750-5p hsa-miR-6770-3p hsa-miR-6822-5p hsa-miR-6847-3p hsa-miR-7161-5p hsa-miR-92a-3p hsa-miR-92b-3p hsa-miR-9500
